Organism: Homo sapiens
Source: Harmonizome dataset DGIdb Drug Targets 2026
Set type: drug
Association: protein-drug associations by data aggregation and curation
Measurement: association by data aggregation

Genes (40):
- GZMB (granzyme B)
- SUMO2 (small ubiquitin like modifier 2)
- VCP (valosin containing protein)
- NAPEPLD (N-acyl phosphatidylethanolamine phospholipase D)
- GALK1 (galactokinase 1)
- HSPA8 (heat shock protein family A (Hsp70) member 8)
- SUMO1 (small ubiquitin like modifier 1)
- NPY1R (neuropeptide Y receptor Y1)
- FASN (fatty acid synthase)
- USP2 (ubiquitin specific peptidase 2)
- RAPGEF3 (Rap guanine nucleotide exchange factor 3)
- RAPGEF4 (Rap guanine nucleotide exchange factor 4)
- ALOX15B (arachidonate 15-lipoxygenase type B)
- PAX8 (paired box 8)
- TSHR (thyroid stimulating hormone receptor)
- THRB (thyroid hormone receptor beta)
- RORC (RAR related orphan receptor C)
- KAT2A (lysine acetyltransferase 2A)
- PPARD (peroxisome proliferator activated receptor delta)
- HTT (huntingtin)
- HSP90AA1 (heat shock protein 90 alpha family class A member 1)
- ALOX15 (arachidonate 15-lipoxygenase)
- POLH (DNA polymerase eta)
- POLB (DNA polymerase beta)
- PLK1 (polo like kinase 1)
- USP1 (ubiquitin specific peptidase 1)
- SMAD3 (SMAD family member 3)
- HPGD (15-hydroxyprostaglandin dehydrogenase)
- ESR1 (estrogen receptor 1)
- BAZ2B (bromodomain adjacent to zinc finger domain 2B)
- HSD17B10 (hydroxysteroid 17-beta dehydrogenase 10)
- IDH1 (isocitrate dehydrogenase (NADP(+)) 1)
- KDM4A (lysine demethylase 4A)
- MAPT (microtubule associated protein tau)
- TP53 (tumor protein p53)
- GMNN (geminin DNA replication inhibitor)
- VDR (vitamin D receptor)
- NFE2L2 (NFE2 like bZIP transcription factor 2)
- CYP3A4 (cytochrome P450 family 3 subfamily A member 4)
- AR (androgen receptor)

Gene list: HEXACHLOROPHENE
Link: https://dgidb.org/results?searchType=drug&searchTerms=HEXACHLOROPHENE
